PMC2553572__F2
Homo sapiens, Harmonizome dataset PFOCR Pathway Figure Associations 2024

DSB repair pathways (Pathway Figure Optical Character Recognition, )

Study: PMC2553572
Link: https://pfocr.wikipathways.org/figures/PMC2553572__F2.html
Set type: pathway
Association: protein-pathway associations extracted from figures in published literature
Measurement: association by literature curation

Genes (9):
- XRCC4 (X-ray repair cross complementing 4)
- TDP1 (tyrosyl-DNA phosphodiesterase 1)
- PNKP (polynucleotide kinase 3'-phosphatase)
- ATM (ATM serine/threonine kinase)
- XRCC1 (X-ray repair cross complementing 1)
- BRCA2 (BRCA2 DNA repair associated)
- RAD52 (RAD52 DNA repair protein)
- ERCC1 (ERCC excision repair 1, endonuclease non-catalytic subunit)
- RAD51 (RAD51 recombinase)
